RAG2 (Homo sapiens): relations recorded in curated interaction databases

RAG2 interacts with CRNN (BioGRID) [PMID 33961781]; DCAF1 (BioGRID) [PMID 22157821]; DDB1 (BioGRID) [PMID 22157821]; IPO5 (BioGRID/HPRD) [PMID 12861017]; RAG1 (BioGRID/HPRD) [PMID 8777717, 9036966, 9630231, 14670978, 25745109, 26124138]; SKP2 (BioGRID) [PMID 15949444].
RAG2 is in a complex with RAG1 (CORUM) [PMID 10373515].